Pertussis
Homo sapiens, DisGeNET, all sources

UMLS: C0043167
Class: Disease or Syndrome

Score below 0.1, mostly text-mined (19):
SERPINA3, ACTG1, ACTG2, FHL5, ACOT7, ACTBL2, POTEKP, POTEM, FIM3, CFH, IL17A, SLC26A4, PIK3CG, TLR2, TLR4, UMOD, VDR, MBTPS1, PGLYRP4
